ARPC5 (Homo sapiens): relations recorded in curated interaction databases

ARPC5 interacts with AARSD1 (BioGRID) [PMID 22863883]; ABCE1 (BioGRID) [PMID 25659154]; ACSF2 (BioGRID) [PMID 35831314]; ACTB (IntAct/BioGRID) [PMID 26496610]; ACTG1 (BioGRID) [PMID 35271311]; ACTN4 (BioGRID) [PMID 35271311]; ACTR2 (BIND/IntAct/DIP/BioGRID/HPRD) [PMID 11721045, 11741539, 11805826, 20404198, 22939629, 24981860 and 6 more]; ACTR3 (IntAct/DIP/BioGRID/HPRD) [PMID 11721045, 11741539, 11805826, 20404198, 22863883, 22939629 and 7 more]; ACTR3B (IntAct/BioGRID) [PMID 17353931, 24981860, 28514442, 29568061, 33961781]; ANLN (IntAct/BioGRID) [PMID 26496610, 31586073]; ANP32B (BioGRID) [PMID 22863883]; ARPC1A (IntAct/DIP/BioGRID) [PMID 11805826, 22863883, 22939629, 24981860, 26186194, 26344197 and 3 more]; ARPC1B (BIND/IntAct/DIP/BioGRID/HPRD) [PMID 11721045, 11741539, 20404198, 22863883, 22939629, 24981860 and 8 more]; ARPC2 (IntAct/DIP/BioGRID) [PMID 11805826, 20404198, 22863883, 22939629, 24981860, 26344197 and 3 more]; ARPC3 (IntAct/DIP/BioGRID/HPRD) [PMID 11721045, 11805826, 20404198, 22863883, 22939629, 23148219 and 8 more]; ARPC4 (BIND/IntAct/DIP/BioGRID) [PMID 11162547, 11741539, 11805826, 12451597, 20404198, 22863883 and 6 more]; ARPC5L (DIP/BioGRID) [PMID 22863883, 24981860, 26655834]; ARRB1 (IntAct/BioGRID) [PMID 17620599]; ASCC3 (IntAct/BioGRID) [PMID 24981860]; ATG16L1 (BioGRID) [PMID 30196744]; BAP1 (BioGRID) [PMID 35446349]; BCAR1 (BioGRID) [PMID 33001583]; BICD2 (BioGRID) [PMID 28718761]; BRD3 (BioGRID) [PMID 30554943]; BTF3L4 (BioGRID) [PMID 22863883].
ARPC5 interacts with CACNG3 (HPRD) [PMID 11162547, 11721045]; CALD1 (BioGRID) [PMID 35271311]; CALM1 (BioGRID) [PMID 35271311]; CALM2 (BioGRID) [PMID 35271311]; CALM3 (BioGRID) [PMID 35271311]; CALR (BioGRID) [PMID 22863883]; CAPZA2 (IntAct/BioGRID) [PMID 26496610]; CAPZB (BioGRID) [PMID 26344197, 35271311]; CCNO (HPRD) [PMID 15231747]; CDC42 (IntAct/BioGRID) [PMID 26496610, 35271311]; CHURC1 (BioGRID) [PMID 24981860]; CIT (BioGRID) [PMID 31586073]; CTBP1 (IntAct) [PMID 31041561]; CTTN (BioGRID) [PMID 35271311]; DAPK1 (IntAct/BioGRID) [PMID 32707033]; DBN1 (IntAct/BioGRID) [PMID 26496610]; DBNL (BioGRID) [PMID 35271311]; DCPS (BioGRID) [PMID 29478914]; DOT1L (BioGRID) [PMID 35850772]; EGFR (IntAct) [PMID 20029029, 31980649]; EIF3H (IntAct/BioGRID) [PMID 19615732]; EIF4B (BioGRID) [PMID 29228324]; ELAVL1 (BioGRID) [PMID 19322201]; ESR1 (IntAct/BioGRID) [PMID 31527615]; ESR2 (BioGRID) [PMID 29509190].
ARPC5 interacts with EXOSC6 (HPRD) [PMID 15231747]; GGACT (BioGRID) [PMID 33961781]; GRB2 (IntAct) [PMID 12577067]; HDAC6 (BioGRID) [PMID 35676659]; HNF4A (BIND) [PMID 14988562]; HNRNPL (BioGRID) [PMID 28611215]; HTRA4 (IntAct/BioGRID) [PMID 31470122]; HUS1 (IntAct/BioGRID) [PMID 28514442, 33961781]; KIF20A (BioGRID) [PMID 31586073]; LRRK2 (BioGRID) [PMID 20876399]; MAPKAPK2 (BIND/BioGRID/HPRD) [PMID 12829704]; MAPRE1 (BioGRID) [PMID 35271311]; MAPT (IntAct) [PMID 35063084]; METTL1 (BioGRID) [PMID 22863883]; MICU1 (HPRD) [PMID 11721045]; MKS1 (IntAct/BioGRID) [PMID 28514442, 33961781]; MOCS2 (HPRD) [PMID 15073332]; MTPAP (BioGRID) [PMID 33961781]; MYC (BioGRID) [PMID 35013218]; MYH11 (IntAct/BioGRID) [PMID 26496610]; MYO5C (IntAct/BioGRID) [PMID 26496610]; NR3C1 (BioGRID) [PMID 10508170]; NUPR1 (BioGRID) [PMID 32780723]; OXCT1 (BioGRID) [PMID 35831314]; PDPK1 (IntAct/BioGRID) [PMID 31980649].
ARPC5 interacts with PLK4 (BioGRID) [PMID 27872092]; POLA2 (IntAct/BioGRID) [PMID 28514442, 33961781]; PPARG (BioGRID) [PMID 30699358]; PPP2R1B (BioGRID) [PMID 22863883]; PRKACA (BioGRID) [PMID 22863883]; PRKD2 (IntAct/BioGRID) [PMID 28514442, 33961781]; PRKN (BioGRID) [PMID 35256949]; PTGES3L-AARSD1 (BioGRID) [PMID 22863883]; RAD21 (IntAct/BioGRID) [PMID 28514442, 33961781]; RASA1 (IntAct/BioGRID) [PMID 31980649]; RBCK1 (IntAct/BioGRID) [PMID 28514442, 33961781]; RHOG (IntAct) [PMID 33513601]; RNASEH2B (IntAct/BioGRID) [PMID 26496610]; RPA3 (BioGRID) [PMID 22863883]; RPS4X (HPRD) [PMID 11721045]; SH3BGRL (IntAct/BioGRID) [PMID 31980649]; SH3GL1 (BioGRID) [PMID 22863883]; SIK2 (BioGRID) [PMID 33947818]; SOX2 (BioGRID) [PMID 21280222]; STK26 (BioGRID) [PMID 35271311]; SYNPO (IntAct/BioGRID) [PMID 26496610]; TAX1BP1 (BioGRID) [PMID 33545068]; TCP11L1 (BioGRID) [PMID 33961781]; TOM1L1 (BioGRID) [PMID 22863883]; TPRKB (BioGRID) [PMID 22863883].
ARPC5 interacts with TRIM25 (BioGRID) [PMID 29117863]; TRIM67 (BioGRID) [PMID 36215168]; TRO (IntAct/BioGRID) [PMID 28514442, 33961781]; TUBA4A (IntAct/BioGRID) [PMID 28514442]; UBB (IntAct/BioGRID) [PMID 28514442, 33961781]; USP22 (BioGRID) [PMID 35271311]; VMP1 (IntAct/BioGRID) [PMID 30833792]; VPS13A (IntAct/BioGRID) [PMID 28514442, 33961781]; VPS13C (IntAct/BioGRID) [PMID 28514442, 33961781]; WAS (HPRD) [PMID 11721045]; ZDHHC5 (IntAct) [PMID 31402609]; ZNG1C (IntAct/BioGRID) [PMID 28514442, 33961781]; ZRANB1 (BioGRID) [PMID 35944360]; ZWINT (IntAct/BioGRID) [PMID 26496610].
ARPC5 is in a complex with ACTR2 (IntAct/CORUM) [PMID 9359840, 14681455, 26655834, 32661131]; ACTR3 (IntAct/CORUM) [PMID 9359840, 14681455, 26655834, 32661131]; ACTR3B (IntAct) [PMID 14681455, 26655834, 32661131]; ARPC1A (IntAct) [PMID 14681455, 26655834, 32661131]; ARPC1B (IntAct/CORUM) [PMID 9359840, 14681455, 26655834, 32661131]; ARPC2 (IntAct/CORUM) [PMID 9359840, 14681455, 26655834, 32661131]; ARPC3 (IntAct/CORUM) [PMID 9359840, 14681455, 26655834, 32661131]; ARPC4 (IntAct/CORUM) [PMID 9359840, 14681455, 26655834, 32661131].